Organism: Homo sapiens
Source: CellMarker 2.0
Tissue: Embryonic heart
Condition: normal

Marker genes (3):
- ACTG1 (actin gamma 1): reported as ACTG; experiment (PMID 30713072)
- MYH11 (myosin heavy chain 11): experiment (PMID 30713072)
- SM22α: experiment (PMID 30713072)

Cell type: Smooth muscle cell, Embryonic heart
Cell Ontology: CL:0000192
Papers: Population and Single-Cell Analysis of Human Cardiogenesis Reveals Unique LGR5 Ventricular Progenitors in Embryonic Outflow Tract. Developmental cell 2019 (PMID 30713072)
